Organism: Macaca mulatta
Source: Gene Ontology annotations
Aspect: biological process
Evidence codes: IEA electronic annotation; ISS sequence or structural similarity

Genes annotated directly (1):
- TLR3 (toll like receptor 3): involved in, IEA; ISS

Genes annotated directly: involved in, IEA (34):
OAS1, TLR8, POLR3A, MAVS, ARRDC4, RIGI, IRF1, TOMM70, POLR3G, STING1, RIOK3, PTPN22, OAS3, OAS2, TLR9, POLR3D, TLR7, DHX9, TRIM65, HMGB2, IRF3, DDX3X, HSP90AA1, PTPN11, POLR3F,
RNF135, ISG15, TLR4, POLR3C, TBK1, POLR3B, IRF5, DHX35, IRF7

GO term: positive regulation of interferon-beta production
Any process that activates or increases the frequency, rate, or extent of interferon-beta production.
Identifier: GO:0032728
Synonyms: positive regulation of IFN-beta production; up regulation of interferon-beta production; up-regulation of interferon-beta production; upregulation of interferon-beta production
Parent terms: is a positive regulation of type I interferon production; is a regulation of interferon-beta production
Regulates: positively regulates interferon-beta production
